# umbilical vein

Organism: Homo sapiens
Source: Harmonizome dataset TISSUES Curated Tissue Protein Expression Evidence Scores
Set type: tissue
Association: protein-tissue associations by integrating evidence from manual literature curation
Measurement: association by literature curation

A vein that passes through the umbilical cord to the fetus and returns the oxygenated and nutrient blood from the placenta to the fetus. (BRENDA Tissue and Enzyme Source Ontology, BTO_0001509)

Genes (81):
ABI1 ACE ADAM15 ADD2 AKAP12 ANGPT2 ANXA2 ARL1 ARL4A ATOH8 BCL2A1 BMAL2 BUB1B CCN2 CETN2 CFLAR CHST1 CHST2 CUX1 CUX2 DGKE DIO2 ECE1 ELOA EMCN
ENG ENTPD1 ESM1 FADD FGFR1 FIBP FLT1 FN1 GP1BB HERPUD1 IFT74 ITGBL1 JAG1 KCNIP2 KDR LRP8 MYLK NCF1 NCF1C NDOR1 NDRG1 NDST1 NOS3 P4HA3 PDE4D
PHLDA2 PLAT PLTP POLI PPP1CB PPP2R5C PRSS23 RIPK1 RORA RPL14 S1PR1 SCARF1 SELE SKIL SLC12A6 SMAD7 STYX TCF15 TDP2 TNFAIP2 TNFAIP8 TNFRSF25 TNFSF15 TNFSF18 TXNDC17
VAMP1 VCAM1 VWF ZNF71 ZRANB1 ZYX
